calcium import into the mitochondrion
Homo sapiens, Harmonizome dataset GO Biological Process Annotations 2025

Link: http://amigo.geneontology.org/amigo/term/GO:0036444
Set type: biological process
Association: gene-biological process associations from curated gene annotations
Measurement: association by literature curation

Genes (13):
- AFG3L2 (AFG3 like matrix AAA peptidase subunit 2)
- HSPA9 (heat shock protein family A (Hsp70) member 9)
- ITPR1 (inositol 1,4,5-trisphosphate receptor type 1)
- MAIP1 (matrix AAA peptidase interacting protein 1)
- MCU (mitochondrial calcium uniporter)
- MCUB (mitochondrial calcium uniporter dominant negative subunit beta)
- MCUR1 (mitochondrial calcium uniporter regulator 1)
- MICU1 (mitochondrial calcium uptake 1)
- MICU2 (mitochondrial calcium uptake 2)
- MICU3 (mitochondrial calcium uptake 3)
- SLC25A23 (solute carrier family 25 member 23)
- SMDT1 (single-pass membrane protein with aspartate rich tail 1)
- VDAC1 (voltage dependent anion channel 1)
